Relations of Homo sapiens LRIT3 in MSigDB transcription factor motif sets, through Pathway Commons

LRIT3 has its expression controlled by CEBPA; EBF2; STAT4; STAT6; TP53; ZEB1.